negative regulation of mitotic cell cycle
Homo sapiens, Harmonizome dataset GO Biological Process Annotations 2025

Any process that stops, prevents or reduces the rate or extent of progression through the mitotic cell cycle. (Gene Ontology, GO_0045930)

Link: http://amigo.geneontology.org/amigo/term/GO:0045930
Set type: biological process
Association: gene-biological process associations from curated gene annotations
Measurement: association by literature curation

Genes (31):
- RGCC (regulator of cell cycle)
- BRINP1 (BMP/retinoic acid inducible neural specific 1)
- FZD9 (frizzled class receptor 9)
- NME6 (NME/NM23 nucleoside diphosphate kinase 6)
- IL10 (interleukin 10)
- ZFP36L2 (ZFP36 like 2 zinc finger CCCH-type)
- SCRIB (scribble planar cell polarity protein)
- TRIM35 (tripartite motif containing 35)
- TOM1L2 (target of myb1 like 2 membrane trafficking protein)
- BTG3 (BTG anti-proliferation factor 3)
- CDKN1C (cyclin dependent kinase inhibitor 1C)
- BMP7 (bone morphogenetic protein 7)
- NHERF1 (NHERF family PDZ scaffold protein 1)
- BRINP3 (BMP/retinoic acid inducible neural specific 3)
- TOM1L1 (target of myb1 like 1 membrane trafficking protein)
- AURKAIP1 (aurora kinase A interacting protein 1)
- GAS1 (growth arrest specific 1)
- ZFP36L1 (ZFP36 like 1 zinc finger CCCH-type)
- PTPN3 (protein tyrosine phosphatase non-receptor type 3)
- CTNNB1 (catenin beta 1)
- CDKN1B (cyclin dependent kinase inhibitor 1B)
- CHEK1 (checkpoint kinase 1)
- ANGEL2 (angel homolog 2)
- FOXC1 (forkhead box C1)
- PML (PML nuclear body scaffold)
- BCL6 (BCL6 transcription repressor)
- BRINP2 (BMP/retinoic acid inducible neural specific 2)
- MAD2L1 (mitotic arrest deficient 2 like 1)
- HECA (HECA ribonucleoprotein granule regulator)
- RBM46 (RNA binding motif protein 46)
- BMP4 (bone morphogenetic protein 4)
